# PCWH syndrome

Organism: Rattus norvegicus
Source: Rat Genome Database disease ontology annotations
Evidence codes: ISO sequence orthology; ISS sequence or structural similarity

A syndrome that is characterized by the association of the features of Waardenburg-Shah syndrome (sensorineural hearing loss, pigmentary abnormalities and Hirschsprung disease; see this term) with neurological features, including: neonatal hypotonia, intellectual deficit (of variable severity), nystagmus, progressive spasticity, ataxia and epilepsy, and has material basis in heterozygous mutation in the SRY-box 10 (SOX10) gene on chromosome 22q13.

Genes annotated directly (2):
- Mpz (myelin protein zero): ISS from MouseDO
- Sox10 (SRY-box transcription factor 10): ISO from CTD; ISO from OMIM; ISS from MouseDO | severity, ISO PMID:25959061

Identifier: DOID:0090111
Synonyms: neurologic Waardenburg-Shah syndrome; PCWH; Peripheral demyelinating neuropathy-central dysmyelinating leukodystrophy-Hirschsprung disease-Waardenburg syndrome; Peripheral Demyelinating Neuropathy, Central Dysmyelination, Waardenburg Syndrome, and Hirschsprung Disease; Waardenburg-Shah syndrome, neurologic variant
Parent terms: is a Hirschsprung's disease; is a polyneuropathy; is a Nervous System Heredodegenerative Disorders; is a Waardenburg syndrome
